BIOCARTA_EEA1_PATHWAY
Rattus norvegicus, MSigDB C2, Enrichment Map gene sets

Note: members projected from human orthologs

Genes (7):
- Tfrc (transferrin receptor)
- Tf (transferrin)
- Egf (epidermal growth factor)
- Rab5a (RAB5A, member RAS oncogene family)
- Egfr (epidermal growth factor receptor)
- Hgs (hepatocyte growth factor-regulated tyrosine kinase substrate)
- Eea1 (early endosome antigen 1)
